Organism: Homo sapiens
Source: SMPDB, Enrichment Map gene sets

Genes (28):
ABAT, ACAA2, ACAD8, ACADM, ACADS, ACADSB, ACAT1, ALDH2, ALDH6A1, AOX1, AUH, BCAT1, BCKDHA, BCKDHB, DBT, DLD, ECHS1, HIBADH, HIBCH, HMGCL, HMGCS2, HSD17B10, IVD, MCCC1, MCCC2,
OXCT1, PCCA, PCCB

Pathway: Methylmalonate Semialdehyde Dehydrogenase Deficiency
Identifier: SMP0000384
